Organism: Homo sapiens
Source: Harmonizome dataset GO Biological Process Annotations 2023
Set type: biological process
Association: gene-biological process associations from curated gene annotations
Measurement: association by literature curation

Genes (19):
- ADCY7 (adenylate cyclase 7)
- ADH6 (alcohol dehydrogenase 6 (class V))
- ADH7 (alcohol dehydrogenase 7 (class IV), mu or sigma polypeptide)
- CHRNB2 (cholinergic receptor nicotinic beta 2 subunit)
- CRHBP (corticotropin releasing hormone binding protein)
- DRD2 (dopamine receptor D2)
- DRD3 (dopamine receptor D3)
- DRD4 (dopamine receptor D4)
- GLRA1 (glycine receptor alpha 1)
- GLRA2 (glycine receptor alpha 2)
- GOT2 (glutamic-oxaloacetic transaminase 2)
- GRIN1 (glutamate ionotropic receptor NMDA type subunit 1)
- GRIN2A (glutamate ionotropic receptor NMDA type subunit 2A)
- GRIN2B (glutamate ionotropic receptor NMDA type subunit 2B)
- GRIN3A (glutamate ionotropic receptor NMDA type subunit 3A)
- OPRM1 (opioid receptor mu 1)
- SDF4 (stromal cell derived factor 4)
- SOD1 (superoxide dismutase 1)
- TH (tyrosine hydroxylase)

Gene set: response to ethanol
Any process that results in a change in state or activity of a cell or an organism (in terms of movement, secretion, enzyme production, gene expression, etc.) as a result of an ethanol stimulus. (Gene Ontology, GO_0045471)
Link: http://amigo.geneontology.org/amigo/term/GO_0045471
